Organism: Homo sapiens
Source: Harmonizome dataset NURSA Protein-Protein Interactions
Set type: interacting protein
Association: protein-protein associations by co-occurrence of proteins in complexes recovered using IP-MS
Measurement: protein complex by immuno-precipitation followed by mass spectrometry

Genes (2):
- SLX9 (SLX9 ribosome biogenesis factor)
- MAP2K7 (mitogen-activated protein kinase kinase 7)

Gene list: DDX42
DEAD (Asp-Glu-Ala-Asp) box helicase 42. This gene encodes a member of the Asp-Glu-Ala-Asp (DEAD) box protein family. Members of this protein family are putative RNA helicases, and are implicated in a number of cellular processes involving alteration of RNA secondary structure such as translation initiation, nuclear and mitochondrial splicing, and ribosome and spliceosome assembly. Members of this family are believed to be involved in embryogenesis, spermatogenesis, and cellular growth and division. Two transcript variants encoding the same protein have been identified for this gene. [provided by RefSeq, Jul 2008] (NCBI Entrez Gene Database, 11325)
Link: http://www.ncbi.nlm.nih.gov/gene/11325
